Organism: Homo sapiens
Source: Harmonizome dataset GeneRIF Biological Term Annotations
Set type: biological term
Association: gene-biological term associations from literature-supported statements describing functions of genes
Measurement: association by literature curation

Genes (46):
AKR1C3, APP, AR, BMPR2, CDH13, ERBB2, ERCC1, ESR1, GH1, GHR, HIF1A, IGF1, IGF1R, IGFALS, IL17A, INHBA, ITGA2B, KAT7, MAP2K1, MAPK14, MTOR, NCOA2, NGF, NOS3, NPY4R,
NR3C1, NTRK1, PDZK1IP1, PKLR, PPP5C, PRLR, PSEN1, PTGS1, PTGS2, RPTOR, SCN9A, SFPQ, SOST, SRD5A2, STAT5B, TGFB1, TNF, TRPM8, TRPV2, VAMP7, VDR

Gene set: insensitivity
